# E2F1-21310950-MCF7-HUMAN

Organism: Homo sapiens
Source: Harmonizome dataset ChEA Transcription Factor Binding Site Profiles
Set type: transcription factor binding site profile
Association: gene-transcription factor binding site profile associations from low-throughput or high-throughput transcription factor functional studies
Measurement: association by data aggregation

Genes (1090):
SLC25A40, ALDH6A1, SNIP1, SOAT1, BMAL2, TP73, SFN, WDR25, POLE, RHNO1, G3BP1, EMC9, CYP1B1, IRF2BPL, MSH5, HNRNPC, TMEM87B, PIP4K2A, ZFHX3, NRP2, SNAP29, C4orf36, PODXL2, SLC25A36, SCNN1B,
BTNL8, FARSA, RFWD3, METTL2B, IQCK, NOLC1, RALGAPA2, MSI2, GLRA3, STT3B, MSH2, SMARCA4, RANBP3, BCL7C, DCAF13, PIGQ, EIF2AK1, LSM6, ZNF503, PPM1B, RAB8A, RANBP2, RANBP9, ZNF653, TAF6,
PRXL2C, ITGB1BP1, MCM2, MED26, NASP, PCNA, C6orf141, ZNF184, FAM221A, FZD5, TRIM45, TMEM105, ATP5MG, SYNE2, MYO6, METTL2A, MYCN, EED, TRMT6, DARS1, ECE2, TTC21B, SLC20A1, TPM3, NUCLEOLIN,
ODF1, ENSA, TXNDC5, PFN1, PSD4, FANCG, LMNB2, TOPBP1, INSIG2, EIF3E, SIX4, GPANK1, DDHD2, NCAPH2, NME2, ZNF2, IFIH1, SEL1L, VOPP1, SIPA1L1, ARHGAP25, DDX11, COMTD1, PRDM7, DUT,
RPL23A, MSX2, PPARG, RPS20, ZBTB21, DDX23, H3-3B, GLRX2, SCO1, BMF, NME6, CD180, NF2, MRPL53, CLSPN, CABIN1, HSPA2, STC2, PER2, AMIGO1, GINS3, PLAA, NAB1, AFG3L2, HELQ,
UBQLN1, FYTTD1, OTULIN, TTLL4, RBSN, DZIP1L, CCNE1, ZDHHC20, H4C3, TAOK2, ZNF615, SERINC5, EIF2AK4, MIF, ZNF766, VPS37C, PPP1R3D, MBNL2, SCN3B, CHMP1B, ZNF142, FCHSD2, UBE2E1, NUAK2, RRM2,
MLEC, SCAF11, E2F7, PLCL2, KCNC3, PSMA6, LTN1, CENPB, ARK2N, CLUH, OSBPL10, GBA1, RARS2, OSGIN2, KIAA1143, RIMS1, PKN2, FLAD1, ACSM6, RRBP1, ZNF718, KCNMB3, PRAM1, SLC16A6, RFC3,
NFIA, CASP6, TLE3, E2F3, CEP83, TIPIN, VIT, SEC22C, PAN2, MIGA2, ARHGEF26, MATR3, ZNF592, LIG1, ALG8, GIGYF1, CLASP1, COX17, TYRO3, AOPEP, FANCD2, ZCCHC7, KNL1, RRM1, S100A13,
GTF2A1, THAP8, SIRT2, MAP3K20, DVL3, EZH2, LCMT2, LHX4, CBX5, LRRCC1, ABCD3, AP3B2, PPIC, DPYSL2, FASTK, GSK3A, NIBAN2, TMEM18, FLRT2, ZMYND19, SUMO1, SETD7, SLC45A3, TUSC1, ING3,
POLA1, SUN3, KEAP1, FBXO33, RDX, CBS, NR4A2, GPBP1, APEX2, MTF2, PPP2R2A, RIPK1, ALLC, MND1, SSRP1, LMBRD2, H2AZ1, SEC61G, APPL1, EPC1, MCM5, CDKN1A, SFXN5, PPP2R3C, ATAD2,
XYLB, GFM2, CCNL1, PLEKHJ1, LHX2, SFMBT1, POLR3F, BSG, TTC7A, OAS3, MPHOSPH8, NCOA3, ZNF638, L3MBTL2, CEP112, TUBA1B, CACYBP, ZNF704, SCRN1, RNF138, ATF7IP, LMNB1, DCST1, IQSEC1, ZBED5,
DNMT1, CDC25A, GORASP2, TATDN2, ASB3, ZFYVE27, SIVA1, FAR2, TRIM41, DTNBP1, VPS26C, COPS3, RB1, CDCA7L, NID1, TANK, H2AC4, NFE2L2, CDC20B, TRIM71, HPF1, NR2C2AP, ANP32B, H2AC16, CEP15,
MCM6, MXD3, CCT4, SLC25A19, NCAPG2, CXXC5, MTR, CLIC4, MPPE1, IQCB1, BANP, SCLY, LAGE3, H2AC17, HMGA1, TMEM41B, TMEM14A, MOCOS, CMIP, CDK10, TSTD2, NUBP1, KLF9, ARHGAP1, BRCA2,
EPS15, COX8A, ZNF524, ANXA4, SLCO4C1, MNT, SMC3, TPRG1, ULBP2, PDHA1, ELL3, ACBD3, WDR19, ZC2HC1A, POLR2M, SLC25A14, LUZP1, CENATAC, ADRM1, PM20D2, ZBTB35, RAD23B, RBL1, PTK2B, RSU1,
EHMT2, H2BC11, RPP30, ZNF706, POLA2, PIN1, URI1, POLE2, CREBZF, NIPSNAP2, POLE4, AURKB, MRPS23, SUV39H2, TNIK, TCP1, DMTF1, HIF1A, SLC22A17, AKT2, GLI3, ADCY1, SLC31A1, TLE1, H4C1,
RACK1, ESYT1, AKAP8, ASXL1, MYC, EPS8, H2AC12, HOXD8, QSER1, MARVELD3, FOXO3, HAUS8, ZNF687, TMEM109, THAP10, TPP2, LUC7L3, FUS, LRRFIP1, NFIB, NUMA1, ANKRD11, CSTF2T, PRKAG2, MCM9,
HCFC1, ASNSD1, HNRNPF, ACOT4, SUSD6, TBCD, ATG10, WDR90, LAMP2, PPP1R8, DNAJC12, NCAPD3, USP46, SH3BP4, ID3, IPO11, PBRM1, FANCC, INKA2, TOP3A, FAF2, MRPL46, NOX5, SCAF4, CENPM,
DNAJC9, DIAPH1, TEDC2, ATP2A1, PARD6B, NPNT, EIF5A2, CTDSPL2, CPT2, ARHGAP19, SOX5, TFAP2C, JADE2, SLC11A1, FHOD1, CHIC1, KIAA0232, RIOK2, MFGE8, LYN, C1orf174, BTG1, PCLAF, PTX3, MGST1,
PNN, PROSER1, ZNF219, PRKDC, SRSF7, FANCA, ANKRD17, ATP4B, MTHFR, DCTPP1, H2BC12, QNG1, RNASEH2A, KCNS3, DDX46, BUB3, RPA3, EMP2, ATAD5, THOC1, ST7, ASAP1, CDK5RAP3, RMI2, VPS13C,
HNRNPD, POGLUT3, CAMKK2, TMX1, LIN9, MCEE, SMARCB1, UBC, LINC00242, INTS4, PEX2, POLD3, TFDP1, TMEM35A, SDK1, LINC00313, TMEM106C, GLYATL1, LINC01465, TTLL7, PHB1, KLHL42, RPLP2, LHX1, RUSC2,
LPCAT3, GINS1, PDE8A, LTBP4, MBD4, PLA2G2E, SLC12A4, UGGT1, NDC80, PPM1G, DSCAM, DDX54, SNRPB, CDC23, KATNAL1, CDT1, H3C7, GAS2, TAGLN2, OSBPL6, KPNA2, ABCB10, SEC31A, RPA2, BRME1,
AGAP2, OSBP, GMPS, STK35, AKT1, COG4, MDM2, KBTBD2, DUSP4, ZNF260, SERINC2, MBD2, PTGES2, SLC1A2, THAP1, BPTF, DHX40, HCN3, FBL, LRBA, NFATC2IP, H4C5, HNRNPUL1, CNTLN, SLF2,
NUP155, NUCKS1, NDUFS6, PLD1, ZNF644, CHAMP1, TRIM44, GAS2L1, TMEM97, POLI, CDC6, HNRNPK, NIPBL, ZBTB1, SOX3, USP51, ARPC5, DBR1, CALM2, SNAPC5, ACTR1B, HAPSTR1, MFAP1, TCHP, IL33R,
AKAP1, SMC1A, MEF2C, NUP160, GLT8D1, XRCC2, KIT, ZNF75A, CHEK1, WNT2B, HCN4, TMEM116, GAS1, CALM3, ZCCHC8, E2F8, LEMD3, RBM12B, CYCS, STRADA, GPATCH8, CNOT10, FBXO5, ASAH1, PPP1CB,
FOXN2, IL4I1, VPS13A, OTUD7B, OTULINL, MAU2, TCHHL1, RDH10, PSMD5, HLTF, AP3M1, ERH, TANGO2, TTC9B, PRRG2, GPD2, SPC24, SLC25A33, N4BP2, LINC01547, SCAND3, YME1L1, MPDU1, H1-4, GTF2F2,
TERF1, RPS6KA1, FNDC3B, USP37, RPS3A, SNRNP40, STAU1, GARS1, ADRA1D, PTMA, FGD2, C1orf53, DYNC1H1, PDXK, PGD, HEY1, CMBL, MAN2A1, ATAD3A, H2AZ2, DOK5, FAM111B, EPB41L4A, C9orf163, TMED3,
SLC16A2, TRIM26, MGST3, SPEN, TIMELESS, DHRS7B, PGCKA1, ZNF598, SCLT1, OLA1, GPR39, HSPBAP1, ACOXL, MED18, FKBP5, RHPN2, BUD13, SLC7A6OS, HNRNPL, CENPS, HNRNPLL, FSD2, MRPL42, NR2C1, CLTRN,
CYP46A1, TAF11, CAMTA1, E2F5, FIBCD1, REL, CCNT1, SLC22A23, E2F2, NTRK3, PPIG, DCP1B, CALML5, RAD50, IFNAR1, SAC3D1, NUP153, TMEM258, ZC3H10, CENPH, CDKN1B, FOXK1, GINS2, SETMAR, ACBD6,
CAND1, YTHDC1, PFKFB4, ALCAM, KRT8, STRIP2, PBK, UNC45A, ARL6IP6, SRP54, SERBP1, ERCC1, DEK, EPCAM, NHLRC1, TFAP2A, TANC1, ZNF133, BCOR, CDC7, DMRT2, TYMSOS, COQ8B, NIPAL2, ITGB1,
PSMC3IP, PRICKLE3, CHRAC1, FAM111A, POLR1G, SHC3, SP5, AP4E1, MTHFD1, DYNC1LI2, H4C2, COA3, CLNS1A, FGF12, GDI2, TRIM27, HELLS, VTA1, MLPH, CNOT6, SLC5A6, TTC33, AEN, TADA2A, TRMT2B,
CDKN2D, ZCWPW1, HP1BP3, EMC3, MRPL12, ATG4C, LINC02913, CCDC6, PPP5C, PEX10, PUM2, UBE2D2, SNX18, KBTBD4, SF3B1, IER5L, TNPO3, PTPDC1, SPPL2A, SCN8A, AP2S1, CXCR5, DTYMK, RFX1, SUGT1,
HMCES, FNTA, ISCA2, CD47, C21orf58, PFN4, POLR1E, IDNK, SMPD4, MORF4L1, HUWE1, KBTBD6, SNRPA1, TJP1, MAPK6, CHD2, MAK, FANCI, BRPF1, AP1S1, ALKBH5, MCM3, PKMYT1, OXCT1, PAPOLA,
LATS1, ESD, TRAPPC9, PELP1, MCMBP, PIEZO2, CEP68, CCNB1IP1, TRIM67, CARMIL1, CDC5L, RASGEF1A, GPAA1, FAM76B, AUP1, COBLL1, ATP2B1, CIZ1, ACTL6A, CCP110, PMEPA1, SMC6, YEATS4, DMXL2, PADI6,
CDCA7, SNRNP70, CNBP, LOXL3, RTN1, GCH1, OIP5, INTS7, GCC1, TRIM39, PER3, PHF5A, PIK3C3, PSMA1, IDE, RNF125, HOMEZ, SLC22A4, HIVEP1, MSH6, ZNF101, P4HB, DDX17, VRK1, KBTBD7,
IPO7, C1orf74, MRPL13, UBAP2, ZBTB4, CENPA, RPL14, SUV39H1, TPT1, PEX1, H2AC15, TMEM106A, FAM117B, PPP2R5A, SOX4, EPB41L2, RABGAP1L, TMEM62, H2BC13, DDC, SLC1A5, MRPS31, ACD, KCTD1, SLC3A2,
SNRPE, TCEA3, TAF4, TMEM63B, HMGB2, ZBTB48, SAP130, SRSF10, GON7, ZNF768, SPRY4, GLRX3, NR2C2, KLF1, NAA16, TBC1D15, CEACAM5, ARSG, CTDSP2, NIBAN1, HNRNPAB, DNAJB6, MICU1, NR6A1, SP3,
ORAI1, RNASE4, TRMT2A, IWS1, SRPRA, UNG, ABHD10, SYVN1, SHMT2, AK2, APOO, GMNN, LRR1, CEBPD, CASP2, EFNA5, GPR132, ILF3, XPC, MMAB, CHMP1A, SEH1L, ZNF536, ITPKB, PPAT,
FSAF1, ASB16-AS1, FIP1L1, TEX9, EXO1, ZNF274, TMPO, FAM222A, PGLYRP1, ATXN2L, NGRN, VAC14, FKBPL, FGD6, CCDC7, IGFLR1, CASP8AP2, ZFP90, NBN, STARD3NL, CENPU, CARD8, PAQR4, KMT2E, XK,
ATXN7, ZNF367, H2AC6, SLX4IP, H1-3, NUBP2, MNS1, PMVK, FBXO10, POLD1, RAVER1, HNRNPR, TTI1, FBXO9, RPS24, DHX9, STAG1, UFL1, CHCHD3, RNF32-DT, SCO2, S100A10, HLCS, SART3, CDCA5,
UGP2, ZNFX1, MBNL1, GCDH, GRM4, TRA2B, SNRPD1, RANBP17, THUMPD2, AGT, STAT1, KCNN4, BOLA2, CDC50B, GATA5, EEF1E1, ZNF394, LRRC1, TMEM222, PPP2R5E, DLGAP5, ZCCHC13, SPHK1, STIL, EMSY,
HM13, CHURC1, RMDN3, STIM2, IRS1, ARL6, CCM2, NUP42, AKAP13, MYL6B, MIS12, GOT1, ARHGAP21, EZH1, PAWR, CDADC1, QPCTL, EDEM3, TARS1, NDUFV3, LUC7L2, MCM7, SEC14L1, PPP1R27, SSBP4,
NFIC, PABPN1, HECTD1, STX11, MAT2A, SLC35A1, EPM2AIP1, BORCS5, GGT6, APIP, CAD, RASAL2, ANK1, EDAR, CERKL, LUC7L, ERVFRD-1, DUSP2, ADCK5, CORO7, CEP162, RPS6KA5, PARP4, PBX3, FABP5,
ME3, GART, MTX2, MBNL3, RABIF, EXOSC9, HES1, SLC25A51, MCUR1, GNG8, COLGALT1, SIN3A, VPS29, DONSON, TMEM126B, RAE1, VIRMA, SUGP2, ABHD3, DHRS1, SRSF1, TMEM143, PRDM16, THOC2, TUBB6,
CUX1, USPL1, HNRNPA2B1, NUCB1, SMYD5, LRIG1, ATIC, BRMS1L, ILKAP, CASD1, MAN1A2, PHF20, CEP120, DCK, SLC25A11

Study: PMID:21310950
